# RP11-557C18.3

Organism: Homo sapiens
Source: miEAA, NPInter precursor

microRNAs (4):
hsa-mir-181d, hsa-mir-320a, hsa-mir-181c, hsa-mir-222
